Organism: Caenorhabditis elegans
Source: WormEnrichr library GO Biological Process GeneRIF Predicted zscore
Set type: genes predicted for the term from their co-expression with genes already linked to it

Genes (200):
afd-1, alg-2, ama-1, ani-1, apr-1, arid-1, arrd-4, asd-1, attf-2, bath-9, baz-2, bet-1, bet-2, bltp-2, C05D9.7, C06A5.3, C06B8.7, C50B6.3, C50F2.2, C52B9.8, cam-1, capg-1, cash-1, cbp-1, ccr-4,
cdc-14, cdc-25.2, cdh-4, cdl-1, cdt-1, ced-11, ced-4, ced-9, ceh-38, ceh-58, ceh-86, chd-3, chd-7, chdp-1, cht-1, citk-1, citk-2, cls-3, cnk-1, cnt-2, coh-1, csk-1, cya-1, cyd-1, cyk-4,
daf-1, dcap-2, dip-2, dpff-1, dpy-21, dpy-22, dpy-26, dpy-27, dpy-28, ebax-1, EEED8.15, efn-4, egl-27, egrh-3, ekl-4, emb-5, epc-1, eya-1, F12F6.1, F13C5.2, F31A3.5, F33E2.5, F46H5.4, F53B3.5, F53H1.4,
F54D5.5, F59E12.9, fbxc-40, fbxc-51, flcn-1, gei-4, gex-2, hcp-1, hcp-6, hel-1, hil-3, him-1, his-24, hmp-1, hmp-2, hmr-1, hrpa-1, hrpr-1, htz-1, icp-1, igcm-3, ing-3, inx-3, isw-1, jhdm-1,
jmjd-2, K10C3.4, lat-1, let-418, let-502, let-526, let-711, lgl-1, lin-36, lin-66, lron-11, lsy-12, lsy-22, mab-20, maco-1, mbk-2, mcd-1, mcm-7, mel-11, mep-1, mes-4, mig-38, mrck-1, mtm-3, nfyb-1,
noca-1, npp-7, npp-8, nrd-1, panl-3, par-3, pbrm-1, pcmd-1, phf-10, pig-1, pis-1, pola-1, pop-1, ppm-1.D, pqe-1, pqn-20, pqn-41, pqn-59, pqn-65, pqn-80, pqn-87, R09F10.3, rbr-2, rig-4, sam-10,
sas-1, sax-3, scc-1, scc-3, sdc-1, sdn-1, set-16, skr-21, smc-3, smc-4, snrp-200, spat-3, spdl-1, src-1, ssl-1, sto-1, sup-17, sur-2, swsn-1, swsn-3, swsn-4, swsn-7, T09B4.5, T26C12.3, taf-2,
tag-266, tam-1, ten-1, tlk-1, tol-1, top-1, top-2, tres-1, tsct-2, ubr-5, ulp-2, unc-40, unc-71, unc-84, vab-1, wnk-1, wrm-1, xpo-1, Y42H9AR.4, Y48G1C.8, Y49A10A.2, Y50D7A.8, zen-4, zfp-1, ZK484.3

Gene list: asymmetric stem cell division (GO:0098722)
